# abnormal sebaceous gland morphology

Organism: Mus musculus (genes given as human orthologs)
Source: Harmonizome dataset MPO Gene-Phenotype Associations
Set type: phenotype
Association: gene-phenotype associations from phenotyping studies of knockout mice
Measurement: association by various assays depending on phenotype

any structural anomaly of the holocrine glands that secrete sebum into the hair follicles or in hairless areas into ducts (Mammalian Phenotype Ontology, MP_0000647)

Genes (61):
NHLH2, HR, CREB3L1, PTCH1, TP63, TWIST2, MAB21L1, RHOT2, ALDH16A1, PPP1R13L, GATA5, TRAF6, GJB6, APC, FARP2, CD109, TM9SF4, KRT76, KRT25, LMNA, ERCC2, FIGN, TFF1, TGFA, EDARADD,
CTSV, PLCD1, LEPR, NCOA6, KDM4C, KDM7A, UACA, MAD2L2, MPV17, CBX7, ZDHHC21, HOXD13, RAD18, CTNNB1, SCD, DSG4, ELOVL3, PEX3, KRT71, CST6, PER2, BARX2, SP6, DLG4, MYO7A,
EDAR, KISS1, CBS, SOX21, BRAF, SOAT1, KISS1R, GNRHR, EDA, GPC5, ADAM17

Link: http://www.informatics.jax.org/searches/Phat.cgi?id=MP:0000647
